Organism: Homo sapiens
Source: Harmonizome dataset PFOCR Pathway Figure Associations 2023
Set type: pathway

Genes (58):
AKT1S1, ARHGAP19, ARHGEF12, BAD, BRD1, BRD2, CABLES1, CCT2, CD2AP, DNAJC2, DSP, EDC3, EGFR, EIF4ENIF1, EPHA2, FGFR2, FOXO3, FRS2, GOLGA4, GSK3A, GSK3B, GTF3C1, IRS1, IWS1, KIF21A,
LARP1, LMO7, MEPCE, MTOR, NDRG1, NDRG2, NDRG3, OXR1, PANK2, PDGFRA, PFKFB2, PKD2, PPP1R12A, REPS1, RICTOR, RPS6, SEMA4B, SGTA, SLC20A2, SLC9A1, SP100, STX12, STX7, SVIL, TAF3,
TBC1D1, TBC1D4, TCF12, TCF3, TSC2, UBR4, UBXN4, WNK1

Gene set: PMC3137639__F5
Akt-RSK-S6-kinase Signaling Networks Activated by Oncogenic Receptor Tyrosine Kinases (Pathway Figure Optical Character Recognition, )
Study: PMC3137639
Link: https://pfocr.wikipathways.org/figures/PMC3137639__F5.html
